pontocerebellar hypoplasia type 12
Danio rerio, Alliance of Genome Resources disease annotations

A pontocerebellar hypoplasia that has material basis in homozygous or compound heterozygous mutation in the COASY gene on chromosome 17q21.2.

Identifier: DOID:0112327
Synonyms: COASY-related pontocerebellar hypoplasia; PCH12
Parent terms: is a autosomal recessive disease; is a pontocerebellar hypoplasia
Evidence codes: IEA electronic annotation

Associated genes (1):
- coasy (Coenzyme A synthase): implicated via orthology, IEA based on COASY (Hsa)
